GO term: adenylate cyclase-activating serotonin receptor signaling pathway
Species: Canis lupus familiaris
Database: Gene Ontology annotations
Description: An adenylate cyclase-activating G protein-coupled receptor signaling pathway initiated by serotonin binding to its receptor, and ending with the regulation of a downstream cellular process.
Identifier: GO:0007192
Synonyms: serotonin receptor, adenylyl cyclase activating pathway
Parent terms: is a adenylate cyclase-activating G protein-coupled receptor signaling pathway; is a serotonin receptor signaling pathway
Aspect: biological process
Evidence codes: IEA electronic annotation

Genes annotated directly (2):
- ADCY6 (adenylate cyclase 6): involved in, IEA
- HTR7 (5-hydroxytryptamine receptor 7): involved in, IEA
